interleukin-2 receptor activity
Macaca mulatta, Gene Ontology annotations

Combining with interleukin-2 and transmitting the signal from one side of the membrane to the other to initiate a change in cell activity.

Identifier: GO:0004911
Synonyms: IL-2 receptor activity; IL-2R
Parent terms: is a cytokine receptor activity
Aspect: molecular function
Evidence codes: IBA biological aspect of ancestor; IEA electronic annotation

Genes annotated directly (2):
- IL2RB (interleukin 2 receptor subunit beta): enables, IBA; IEA
- IL2RA (interleukin 2 receptor subunit alpha): enables, IEA | contributes to, IBA
